# Violence

Organism: Homo sapiens
Source: Harmonizome dataset DisGeNET Gene-Phenotype Associations
Set type: phenotype
Association: gene-phenotype associations curated from genetic association studies
Measurement: genetic association by data aggregation from genome-wide association and other genetic association studies

Genes (66):
- IL1A (interleukin 1 alpha)
- WASF2 (WASP family member 2)
- IL6 (interleukin 6)
- SLC6A3 (solute carrier family 6 member 3)
- GRIN2D (glutamate ionotropic receptor NMDA type subunit 2D)
- MAOA (monoamine oxidase A)
- PRPH2 (peripherin 2)
- EIF2AK1 (eukaryotic translation initiation factor 2 alpha kinase 1)
- WASF1 (WASP family member 1)
- GSS (glutathione synthetase)
- DRD4 (dopamine receptor D4)
- GEM (GTP binding protein overexpressed in skeletal muscle)
- BDNF (brain derived neurotrophic factor)
- CBS (cystathionine beta-synthase)
- TRIOBP (TRIO and F-actin binding protein)
- CNOT3 (CCR4-NOT transcription complex subunit 3)
- MAOB (monoamine oxidase B)
- CCRL2 (C-C motif chemokine receptor like 2)
- ARTN (artemin)
- OXTR (oxytocin receptor)
- FKBP5 (FKBP prolyl isomerase 5)
- RIN2 (Ras and Rab interactor 2)
- CYP2D6 (cytochrome P450 family 2 subfamily D member 6 (gene/pseudogene))
- HPD (4-hydroxyphenylpyruvate dioxygenase)
- NR3C1 (nuclear receptor subfamily 3 group C member 1)
- CAMP (cathelicidin antimicrobial peptide)
- CCHCR1 (coiled-coil alpha-helical rod protein 1)
- IL1B (interleukin 1 beta)
- TST (thiosulfate sulfurtransferase)
- HTR3A (5-hydroxytryptamine receptor 3A)
- AGRP (agouti related neuropeptide)
- COMT (catechol-O-methyltransferase)
- AGO2 (argonaute RISC catalytic component 2)
- MARCHF11 (membrane associated ring-CH-type finger 11)
- MAP6 (microtubule associated protein 6)
- AHR (aryl hydrocarbon receptor)
- CRP (C-reactive protein)
- ENPEP (glutamyl aminopeptidase)
- SYNE1 (spectrin repeat containing nuclear envelope protein 1)
- FLNA (filamin A)
- BCAR1 (BCAR1 scaffold protein, Cas family member)
- CIAO3 (cytosolic iron-sulfur assembly component 3)
- DDX53 (DEAD-box helicase 53)
- AMD1 (adenosylmethionine decarboxylase 1)
- IL10 (interleukin 10)
- CCN6 (cellular communication network factor 6)
- MARCKS (myristoylated alanine rich protein kinase C substrate)
- CSE1L (chromosome segregation 1 like)
- UCN2 (urocortin 2)
- SMS (spermine synthase)
- CRHR1 (corticotropin releasing hormone receptor 1)
- TBCA (tubulin folding cofactor A)
- CTNND1 (catenin delta 1)
- CYP2C19 (cytochrome P450 family 2 subfamily C member 19)
- FLT4 (fms related receptor tyrosine kinase 4)
- CFP (complement factor properdin)
- DRD2 (dopamine receptor D2)
- FGD1 (FYVE, RhoGEF and PH domain containing 1)
- PKD2L1 (polycystin 2 like 1, transient receptor potential cation channel)
- FANCB (FA complementation group B)
- SLC6A4 (solute carrier family 6 member 4)
- VSX1 (visual system homeobox 1)
- MMD (monocyte to macrophage differentiation associated)
- SCT (secretin)
- CNTN3 (contactin 3)
- SGCA (sarcoglycan alpha)

Link: https://www.disgenet.org/browser/0/1/0/C0042693
